uracil phosphoribosyltransferase activity
Arabidopsis thaliana, Gene Ontology annotations

Catalysis of the reaction: diphosphate + UMP = 5-phospho-alpha-D-ribose 1-diphosphate + uracil.

Identifier: GO:0004845
Parent terms: is a pentosyltransferase activity
Aspect: molecular function
Evidence codes: IDA direct assay; IEA electronic annotation; IMP mutant phenotype

Genes annotated directly (4):
- UKL3 (uridine kinase-like 3): enables, IEA
- UKL4 (uridine kinase-like 4): enables, IEA
- UKL5 (uridine kinase-like 5): enables, IEA
- UPP (uracil phosphoribosyltransferase): enables, IMP PMID:19563437; IEA

Shown not to apply (2):
- UKL2 (uridine kinase-like 2): enables, IDA PMID:21828290
- UK/UPRT1 (uridine kinase/uracil phosphoribosyltransferase 1): enables, IDA PMID:21828290
